# PD221028

Organism: Homo sapiens
Source: Probes & Drugs

Targets (8):
- ALDH1A1 (aldehyde dehydrogenase 1 family member A1): biochemical pActivity 5.85
- FBXO3 (F-box protein 3): biochemical pActivity 4.35
- FFP: biochemical pActivity 5.5
- LMNA (lamin A/C): biochemical pActivity 4.65
- MAPT (microtubule associated protein tau): biochemical pActivity 4.75
- POLB (DNA polymerase beta): biochemical pActivity 4.05
- REP: biochemical pActivity 5.64
- RORC (RAR related orphan receptor C): biochemical pActivity 5.6
